Inclusion body myositis
Homo sapiens, Harmonizome dataset WikiPathways Pathways 2024

A myositis that is characterized by slowly progressive weakness and wasting of both distal and proximal muscles, most apparent in the muscles of the arms and legs that can occur in a sporadic or hereditary forms. (Human Disease Ontology, DOID_3429)

Link: https://www.wikipathways.org/pathways/WP5120.html
Set type: pathway
Association: protein-pathway associations from curated pathways
Measurement: association by literature curation

Genes (11):
APP BACE1 MAPT MSTN NCSTN NFKB1 NFKB2 PSEN1 PSEN2 PSENEN SIRT1
